GO term: NAD transmembrane transporter activity
Species: Macaca mulatta
Database: Gene Ontology annotations
Description: Enables the transfer of NAD from one side of a membrane to the other.
Identifier: GO:0051724
Synonyms: NAD (oxidized) transporter activity; NAD (reduced) transporter activity; NAD+ transporter activity; NADH transporter activity; nicotinamide adenine dinucleotide transmembrane transporter activity; oxidized NAD transporter activity
Parent terms: is a adenine nucleotide transmembrane transporter activity
Aspect: molecular function
Evidence codes: IBA biological aspect of ancestor; IEA electronic annotation

Genes annotated directly (5):
- SLC25A17 (solute carrier family 25 member 17): enables, IEA; IBA
- SLC25A52 (solute carrier family 25 member 52): enables, IBA; IEA
- WARS1 (tryptophanyl-tRNA synthetase 1): enables, IEA
- SLC25A51 (solute carrier family 25 member 51): enables, IBA; IEA
- SLC25A53 (solute carrier family 25 member 53): enables, IBA
